GO term: response to interleukin-12
Species: Canis lupus familiaris
Database: Gene Ontology annotations
Description: Any process that results in a change in state or activity of a cell or an organism (in terms of movement, secretion, enzyme production, gene expression, etc.) as a result of an interleukin-12 stimulus.
Identifier: GO:0070671
Synonyms: response to IL-12
Parent terms: is a response to cytokine
Child terms with annotated genes: cellular response to interleukin-12 (6)
Aspect: biological process
Evidence codes: IEA electronic annotation

Genes annotated directly (2):
- JAK2 (Janus kinase 2): involved in, IEA
- NFKBIZ (NFKB inhibitor zeta): involved in, IEA

Further genes annotated to more specific terms (5):
IL12A, IL12B, IL12RB1, IL12RB2, STAT4
